TG(18:1(9Z)/20:4(8Z,11Z,14Z,17Z)/20:1(11Z))
Homo sapiens, Harmonizome dataset HMDB Metabolites of Enzymes

Link: http://www.hmdb.ca/metabolites/HMDB50202
Set type: metabolite
Association: protein-metabolite associations by manual literature curation
Measurement: association by literature curation

Genes (34):
CEL, PNLIPRP2, DGAT1, LIPE, LIPA, MGLL, CD36, PNLIP, APOA4, APOA1, PNPLA3, PLB1, MOGAT2, DGAT2, LPL, MTTP, SLC27A1, LIPC, LIPF, CES1, APOC3, PNPLA4, P4HB, LIPG, APOB,
CPT1A, CPT2, APOE, MOGAT3, MOGAT1, CPT1B, PNLIPRP1, APOA5, CETP
